FOSL1
Homo sapiens, Harmonizome dataset Pathway Commons Protein-Protein Interactions

FOS-like antigen 1. The Fos gene family consists of 4 members: FOS, FOSB, FOSL1, and FOSL2. These genes encode leucine zipper proteins that can dimerize with proteins of the JUN family, thereby forming the transcription factor complex AP-1. As such, the FOS proteins have been implicated as regulators of cell proliferation, differentiation, and transformation. Several transcript variants encoding different isoforms have been found for this gene. [provided by RefSeq, Jul 2014] (NCBI Entrez Gene Database, 8061)

Link: http://www.ncbi.nlm.nih.gov/gene/8061
Set type: interacting protein
Association: protein-protein associations from low-throughput or high-throughput protein-protein interaction data
Measurement: association by data aggregation

Genes (115):
ACTC1, ACTG1, ADIPOR1, ADNP, AFAP1, AKAP8, ANXA2, ATF2, ATF3, ATF4, ATF7, ATP5MF, ATXN1, CALCOCO1, CALM1, CAMK2D, CAVIN1, CAVIN3, CBFB, CDYL, CEBPA, CEBPE, CEBPG, CHCHD3, CKAP4,
CREB5, CREBBP, CTNND1, CTPS1, CYC1, DDIT3, DDX17, DNAJB11, DNAJB12, ECSIT, EEF1G, EP300, EP400, ERBIN, ERC1, ETV3, FHL2, FLNA, FN1, FOS, FOSB, FOXP1, GANAB, HDAC1, HSPA1B,
HSPB1, IGF2BP3, JUN, JUNB, JUND, KPNA1, LDOC1, LGALS1, LMNA, MAF, MAFB, MAX, MRPL53, MYC, MZT2B, NABP2, NDUFAF3, NDUFS2, NME7, NONO, NUP93, OPA1, P3H1, PARVG, PDLIM7,
PHLDB2, PRPF6, PSMC3, PSMD2, QPCTL, RARS1, RBMS2, RBPJ, RCN1, RFC4, RIF1, RNF130, RPL13, RPS27L, RUNX1, SDF2L1, SERPINH1, SH3BP4, SMC4, SMTN, SRP9, SSBP1, SSR1, TAB2, TCF12,
TF, TFAM, TKT, TP53, TRIM21, TRIM24, TSN, TUBA4A, TXN, UBA52, UBC, USF1, WFDC1, XPA, YBX1
